# bladder diverticulum

Organism: Rattus norvegicus
Source: Rat Genome Database disease ontology annotations
Evidence codes: ISO sequence orthology

A bladder disease characterized by protrusion of the bladder urothelium and mucosa via muscle fibers of the bladder wall which results in one or more thin-walled structures connected to the bladder lumen.

Genes annotated directly (4):
- Efemp1 (EGF-like fibulin extracellular matrix protein 1): ISO from ClinVar PMID:25741868
- Fcsk (fucose kinase): ISO from ClinVar PMID:25741868
- Slc2a10 (solute carrier family 2 member 10): ISO from ClinVar PMID:17935213
- Hcfc1 (host cell factor C1): ISO from ClinVar PMID:24011988

Identifier: DOID:11353
Synonyms: diverticulum of bladder
Parent terms: is a bladder disease; is a Diverticulum
